# SW1573

Organism: Homo sapiens
Source: Harmonizome dataset COSMIC Cell Line Gene Mutation Profiles
Set type: cell line
Association: gene-cell line associations by mutation of gene in cell line
Measurement: gene mutation by data aggregation

Genes (392):
IRF2BPL, GRIN3A, EPPK1, FCGBP, MAP2K1, MYORG, MFSD2A, PUDP, RBM4B, FREM3, APLP1, MUC6, MMP9, FAT4, BOC, TRRAP, MACF1, GBP3, DEFB114, LARS1, N4BP2L2, MDN1, PLAU, MED13L, PRR14L,
DNAI7, HUWE1, GPLD1, TRPM5, CLTC, SLC44A3, KRT39, REL, PKHD1, PRSS23, NNT, MATR3, NEK8, INTS4, CCDC144A, BAHCC1, RPS6KA4, PIM1, ANKRD13C, METTL21C, BAZ2B, FCHSD2, H3C3, MTERF2, AKR1C3,
KIR2DL3, TMEM42, NAT8, FBP1, SYT4, IRF2, MRPS27, HPDL, PPP1R13B, TMEM135, RECQL5, ANKRD26, ADGB, PDK1, GABRB3, ZNF33A, FRMPD2, TOM1, SMARCB1, ATG3, PLCXD3, PRDX5, SLC24A4, TRIM34, CDC20,
CAND2, ABCA3, FAM135B, MRC2, CEP95, TBC1D9, PFKP, ACOX3, GOLGA8H, ADAMTS20, MYO5C, AKT1S1, KANK1, KRTAP10-6, CADM1, TTN, ITGAV, MTX3, LCT, SPATA13, DYNC2I1, RFX5, MST1R, ACP3, NBPF10,
KIAA1549, TBC1D19, DRC5, LRP12, MTMR4, LY75, SUPT6H, PRRC2A, ANK2, KAT6B, KIF9, ZSWIM3, DIDO1, PROKR1, EEF1A1, CILK1, PIEZO1, AHNAK, PPP4C, DNMT3A, WDFY4, HDAC4, ETV3, DNM3, ALG1,
USH1G, KLC1, EDC4, OR4Q3, DRC4, UPK3A, SLC9A4, DOCK2, SPTB, HMCN1, ATP2A2, SMC6, XIRP2, CARF, LRRC61, GRN, IRF2BP2, HEPACAM, SLX4, GRIA1, ADH1A, FBF1, RTTN, PIK3C2B, MUC17,
CCDC15, COL6A3, TNR, PAPSS2, PLXNC1, CTNNB1, DNAH11, PTGER4, OLFM2, SLC7A10, NBAS, AHR, TGFBR3, BIRC2, SPTBN5, TENM4, BBX, ZNF573, GMPR2, NSUN6, RPL13, TSPAN10, KATNIP, GRIN2D, SPRY1,
ULBP2, TTC13, PARS2, GOLPH3L, ANKRD18A, BRINP2, PPP1R3A, USP9X, ABCA10, PRAMEF11, ARID5A, CDCA7, CROCC, KIDINS220, PTK7, TEX14, STARD3, GLB1, ASB9, CLSPN, CYP7B1, ARHGDIB, GON4L, YIF1A, AUTS2,
ASTN1, GART, CEP78, CELA2A, PCDHGA10, DNAJC2, KIAA1958, NPY4R, PIK3CA, BAG4, RNF213, TPD52L3, CDK10, NCSTN, ANGPT2, ABCA9, STAT5B, SNX21, TNXB, VPS13C, LPAR1, PLXDC2, SET, UMOD, SEMG1,
KNTC1, AGBL4, WNT5A, SLC8A3, PGGHG, LRIG1, SEC13, MYO9A, SP7, OR5T3, MLPH, ANGPTL1, ZNF687, FAF1, OR1E2, FRMD7, PHF3, NCOR1, ABCD1, PCDH15, FPGT, SIGLEC7, EPHA5, PHRF1, KRT40,
CAMK1G, RC3H2, TINAG, NT5C1B, ADGRF3, PPFIBP1, APBB1, NLGN1, NBEA, SETD1A, OR1M1, CNGA3, ADGRV1, CA7, ARHGEF25, MAP1A, TCP10L2, ATP13A4, B3GNT7, NUP98, UCHL3, KLK14, ZNF608, OR2A14, KSR1,
TPST1, PCNX2, IQGAP1, AMY2B, RLF, AXDND1, CCR2, PLEKHG4, PLXND1, ZNF70, MUC5B, CCDC144BP, CCT8L2, SPEN, CLCNKB, KIF13B, NIPBL, CAMTA2, CSMD1, LRRK1, SMAD9, SETDB1, KRT38, E2F7, CCL1,
CLN6, SLIT1, ST8SIA5, ATP11A, PCTP, TBC1D9B, PRL, ELAPOR2, GRAMD1A, MUC5AC, GABRA6, ADGRF1, AKAP6, VGLL1, MID1, SLC8A1, CD40LG, PSKH1, DCBLD2, CWF19L2, COL7A1, RAB33B, TRHDE, ATP1A2, AEBP2,
QSOX2, IGDCC3, HECTD1, OSBPL10, DNAH7, CDKN2AIP, PDCD11, ATP2B4, CPA6, VPS8, HEXIM2, FLG, ATP7A, SLC25A15, PDE11A, SETD5, AIFM1, RALGAPB, TRAK2, ATG2B, OR5AC2, CR2, ZNF286A, ZBTB8B, GIN1,
TRIM6-TRIM34, RBM26, PTCRA, LRP6, DNAH2, SEMA6A, CASP12, SYT13, KANK4, PLXNB1, CLEC4M, KMT2C, KCNC1, HGF, BICRA, CD36, MAPRE1, TRIP10, ALB, TSPAN14, SPPL2C, ZNF594, MTUS1, IGFN1, KRAS,
SUN1, DNAH1, CNOT12, TCF12, SYNM, APPBP2, CCDC141, SERPINA4, BMP15, FOXI1, UBXN4, PRDM2, PTPRT, ICA1L, PCM1, YIPF7, PSMD12
